# GO0055086 nucleobase containing small molecule metabolic process

Organism: Homo sapiens
Source: miEAA, miRWalk GO mature

microRNAs (103):
hsa-miR-93-3p hsa-miR-221-3p hsa-miR-193b-3p hsa-miR-103a-3p hsa-miR-939-5p hsa-miR-17-5p hsa-miR-324-5p hsa-miR-450b-5p hsa-miR-30a-5p hsa-miR-7-5p hsa-miR-30b-5p hsa-miR-194-5p hsa-miR-590-3p hsa-miR-425-5p hsa-miR-30c-5p hsa-miR-197-3p hsa-miR-320a-3p hsa-miR-23a-3p hsa-miR-378a-3p hsa-miR-133a-3p hsa-miR-92a-3p hsa-miR-92b-3p hsa-miR-98-5p hsa-miR-183-5p hsa-miR-142-3p
hsa-miR-504-5p hsa-miR-335-5p hsa-miR-101-3p hsa-miR-505-5p hsa-miR-125a-3p hsa-miR-769-5p hsa-let-7a-5p hsa-miR-19b-3p hsa-let-7e-5p hsa-miR-186-3p hsa-miR-375-3p hsa-let-7g-5p hsa-miR-301a-3p hsa-let-7i-5p hsa-miR-122-5p hsa-miR-877-3p hsa-miR-10b-5p hsa-miR-155-5p hsa-miR-222-3p hsa-miR-26a-5p hsa-miR-1301-3p hsa-miR-1296-5p hsa-miR-423-5p hsa-miR-378a-5p hsa-miR-29a-3p
hsa-miR-21-5p hsa-miR-23b-3p hsa-miR-186-5p hsa-miR-744-5p hsa-miR-615-3p hsa-miR-128-3p hsa-miR-455-3p hsa-miR-769-3p hsa-miR-484 hsa-miR-148b-3p hsa-miR-10a-5p hsa-miR-125a-5p hsa-miR-18a-3p hsa-miR-125b-5p hsa-miR-15b-5p hsa-miR-1226-3p hsa-miR-330-5p hsa-miR-1180-3p hsa-miR-27a-3p hsa-miR-149-5p hsa-miR-326 hsa-miR-124-3p hsa-miR-342-3p hsa-miR-1229-3p hsa-let-7b-5p
hsa-miR-193a-3p hsa-miR-192-5p hsa-miR-374b-5p hsa-miR-3200-3p hsa-miR-28-5p hsa-miR-16-5p hsa-miR-1-3p hsa-miR-324-3p hsa-miR-99a-5p hsa-miR-331-3p hsa-miR-361-5p hsa-miR-24-3p hsa-miR-3176 hsa-miR-34a-5p hsa-miR-1260b hsa-let-7c-5p hsa-miR-196a-5p hsa-miR-26b-5p hsa-miR-100-5p hsa-miR-17-3p hsa-miR-96-5p hsa-miR-20a-5p hsa-miR-33b-5p hsa-miR-181b-5p hsa-miR-93-5p
hsa-miR-505-3p hsa-miR-29b-3p hsa-miR-215-5p
